Organism: Gallus gallus
Source: Gene Ontology annotations
Aspect: biological process
Evidence codes: IEA electronic annotation

Genes annotated directly: involved in, IEA (5):
CAV1 CAV2 EPS15 PIKFYVE TPCN2

GO term: receptor-mediated endocytosis of virus by host cell
Any receptor-mediated endocytosis that is involved in the uptake of a virus into a host cell; successive instances of virus endocytosis result in the accumulation of virus particles within the cell.
Identifier: GO:0019065
Synonyms: receptor mediated endocytosis by host of virus particle; receptor mediated endocytosis of virus by host; receptor mediated endocytosis of virus particle by host; receptor-mediated endocytosis of virus by host; viral receptor mediated endocytosis; virus receptor-mediated endocytosis by host
Parent terms: is a receptor-mediated endocytosis; is a endocytosis involved in viral entry into host cell; part of symbiont entry into host cell
